Organism: Mus musculus
Source: Gene Ontology annotations
Aspect: molecular function
Evidence codes: IBA biological aspect of ancestor; IDA direct assay; IEA electronic annotation; IPI physical interaction; ISO sequence orthology; ISS sequence or structural similarity; NAS non-traceable author statement

Genes annotated directly (9):
- Crabp1: enables, IBA; ISO
- Crabp2: enables, IDA PMID:9826179; IBA; ISO
- Cyp2w1 (cytochrome P450, family 2, subfamily w, polypeptide 1): enables, ISS; IEA; ISO
- Fabp5: enables, IDA PMID:17512406
- Igf2r (insulin-like growth factor 2 receptor): enables, ISO; IEA
- Lcn12 (lipocalin 12): enables, ISS; ISO
- Lrat (lecithin-retinol acyltransferase (phosphatidylcholine-retinol-O-acyltransferase)): enables, ISO; IEA
- Nr2f2 (nuclear receptor subfamily 2, group F, member 2): enables, ISS; IBA; IEA; ISO
- Serpina5 (serine (or cysteine) peptidase inhibitor, clade A, member 5): enables, ISS; IEA; ISO

Genes annotated directly: enables, ISO (6):
Cyp26a1 Ugt1a2 Ugt1a5 Ugt1a7c Ugt1a8 Ugt1a9

Genes annotated directly: enables, IEA; ISO (5):
- Cyp26b1 (cytochrome P450, family 26, subfamily b, polypeptide 1)
- Cyp26c1 (cytochrome P450, family 26, subfamily c, polypeptide 1)
- Ugt1a1 (UDP glucuronosyltransferase 1 family, polypeptide A1)
- Rara
- Rxra (retinoid X receptor alpha)

Complexes and other annotated entities (10):
- RARalpha-NCOA1 activated retinoic acid receptor complex: enables, NAS PMID:8380496
- RARalpha-NCOA2 activated retinoic acid receptor complex: enables, NAS PMID:8380496
- RXRalpha-LXRalpha nuclear hormone receptor complex: enables, IPI PMID:19167885
- RXRalpha-LXRbeta nuclear hormone receptor complex: enables, ISS
- RXRalpha-NCOA1 activated retinoic acid receptor complex: enables, ISS
- RXRalpha-RARalpha retinoic acid receptor complex: enables, NAS PMID:10698945
- RXRalpha-RARalpha-NCOA2 retinoic acid receptor complex: enables, IPI PMID:21152046
- RXRalpha-RXRalpha retinoic acid receptor complex: enables, IDA PMID:1312497
- RXRbeta-LXRalpha nuclear hormone receptor complex: enables, ISS
- RXRbeta-LXRbeta nuclear hormone receptor complex: enables, ISS

GO term: retinoic acid binding
Binding to retinoic acid, 3,7-dimethyl-9-(2,6,-trimethyl-1-cyclohexen-1-yl)-2,4,6,8-nonatetraenoic acid.
Identifier: GO:0001972
Parent terms: is a retinoid binding; is a monocarboxylic acid binding
